Organism: Dictyostelium discoideum
Source: Gene Ontology annotations
Aspect: cellular component
Evidence codes: IBA biological aspect of ancestor; IEA electronic annotation

Genes annotated directly (2):
- DDB_G0290921 (hypothetical protein): is active in, IBA
- dynD (dynactin 62 kDa subunit): located in, IEA

GO term: stress fiber
A contractile actin filament bundle that consists of short actin filaments with alternating polarity, cross-linked by alpha-actinin and possibly other actin bundling proteins, and with myosin present in a periodic distribution along the fiber.
Identifier: GO:0001725
Synonyms: stress fibre
Parent terms: is a actomyosin; is a contractile actin filament bundle
